GO term: long-chain fatty acyl-CoA hydrolase activity
Species: Bos taurus
Database: Gene Ontology annotations
Description: Catalysis of the reaction: a long-chain fatty acyl-CoA + H2O = a long-chain fatty acid + CoA + H+. A long-chain fatty acid has an aliphatic tail containing 13 to 22 carbons.
Identifier: GO:0052816
Parent terms: is a fatty acyl-CoA hydrolase activity
Aspect: molecular function
Evidence codes: IBA biological aspect of ancestor; IEA electronic annotation; ISS sequence or structural similarity

Genes annotated directly (4):
- LOC615277 (acyl-coenzyme A thioesterase THEM4): enables, IBA
- CLN5 (CLN5 intracellular trafficking protein): enables, ISS; IEA
- THEM4 (thioesterase superfamily member 4): enables, ISS; IBA; IEA
- PLA2G6 (phospholipase A2 group VI): enables, IBA

Genes annotated directly: enables, IEA (8):
- ACOT9 (acyl-CoA thioesterase 9)
- MBLAC2 (metallo-beta-lactamase domain containing 2)
- HADHA (hydroxyacyl-CoA dehydrogenase trifunctional multienzyme complex subunit alpha)
- PPT1 (palmitoyl-protein thioesterase 1)
- ACAA2 (acetyl-CoA acyltransferase 2)
- DESI2 (desumoylating isopeptidase 2)
- PPT2 (palmitoyl-protein thioesterase 2)
- ACOT8 (acyl-CoA thioesterase 8)
